Ferroptosis suppressors, FerrDb: gene and evidence
Organism: Homo sapiens

CYGB: The measured fluorescent intensity was significantly higher in the G361-shCYGB cell line, which implies that CYGB knockdown leads to augmented levels of intracellular ROS [CYGB inhibits Ferroptosis; deduced; PMID 36009267]
MARCHF6: MARCHF6 suppresses ferroptosis [MARCHF6 inhibits Ferroptosis; validated; PMID 35941365] Marchf6 suppresses ER stress and ferroptosis through cytosolic POMC degradation [Marchf6 inhibits POMC, POMC inhibits GPX4, GPX4 inhibits Ferroptosis; validated; PMID 37421621]
RRM1: Knockdown of RRM1 in tumor cells promotes radio-/chemotherapy induced ferroptosis by regulating p53 ubiquitination and p21-GPX4 signaling axis [RRM1 inhibits TP53, TP53 inhibits GPX4, GPX4 inhibits Ferroptosis; validated; PMID 35915092]
TUG1: USC-Exo were rich in lncRNA TUG1, which suppressed ferroptosis in HK-2 cells exposed to H/R [TUG1 promotes SRSF1, SRSF1 inhibits ACSL4, ACSL4 promotes Ferroptosis; validated; PMID 35841017] In addition, TUG1 attenuated ferroptosis in HSCs by promoting PDK4-mediated glycolysis, thereby promoting the progression of liver fibrosis [TUG1 promotes PDK4, PDK4 inhibits Ferroptosis; validated; PMID 37582412]
C8orf76: C8orf76 Knockdown Rendered HCC Cells Susceptible for Ferroptosis [C8orf76 promotes SLC7A11, SLC7A11 inhibits Ferroptosis; validated; PMID 35884471]
H19: Overexpression of lncRNA H19 eliminated the anticancer effect of curcumenol, while lncRNA H19 knockdown promoted ferroptosis induced by curcumenol treatment [H19 inhibits miR-19b-3p, miR-19b-3p inhibits FTH1, FTH1 inhibits Ferroptosis; validated; PMID 35224289]
MBOAT1: MBOAT1/2 suppress ferroptosis through phospholipid remodeling independently of GPX4 [MBOAT1 inhibits Ferroptosis; validated; PMID 37267948]
MBOAT2: MBOAT1/2 suppress ferroptosis through phospholipid remodeling independently of GPX4 [MBOAT2 inhibits Ferroptosis; validated; PMID 37267948]
CKB: Creatine kinase B suppresses ferroptosis by phosphorylating GPX4 through a moonlighting function [CKB promotes GPX4, GPX4 inhibits Ferroptosis; validated; PMID 37156912]
CDKN2A: CDKN2A deletion sensitizes GBM cells to lipid peroxidation and ferroptosis [CDKN2A inhibits Ferroptosis; validated; PMID 37236196] CDKN2A inhibited ferroptosis through activating JAK2/STAT3 pathway to modulate cisplatin resistance in cervical squamous cell carcinoma [CDKN2A promotes JAK2, JAK2 promotes STAT3, STAT3 inhibits Ferroptosis; validated; PMID 38748610]
CAD: De novo pyrimidine biosynthetic complexes support cancer cell proliferation and ferroptosis defence [CAD inhibits Ferroptosis; deduced; PMID 37291265]
UMPS: De novo pyrimidine biosynthetic complexes support cancer cell proliferation and ferroptosis defence [UMPS inhibits Ferroptosis; deduced; PMID 37291265]
CTNS: Using a renal carcinoma cell line UMRC6 that has high levels of SLC7A11, we found that silencing either SLC7A11 or CTNS potentiated ferroptosis upon cysteine withdrawal [CTNS inhibits Ferroptosis; validated; PMID 37647899]
GSTP1: Collectively, these data demonstrate a common role of GSTP1 in protecting cells from ferroptosis [GSTP1 inhibits Ferroptosis; validated; PMID 38016474]
LDHA: Overexpression of LDHA inhibits RSL3-induced ferroptosis through evaluating cell viability and cell death rates on colon cancer cell line CACO2 (Figure ​Figure44F) [LDHA inhibits Ferroptosis; deduced; PMID 36923931]
BAP31: BAP31 knockdown promotes ferroptosis and p38 MAPK pathway in GC cells [BAP31 inhibits VDAC1, VDAC1 promotes Ferroptosis; validated; PMID 37296105]
HNF4A: HNF4A was bound to BAP31 at the promoter and increased its transcription.BAP31 knockdown promotes ferroptosis and p38 MAPK pathway in GC cells [HNF4A promotes BAP31, BAP31 inhibits VDAC1, VDAC1 promotes Ferroptosis; deduced; PMID 37296105]
OTUD5: We further discover OTU deubiquitinase 5 (OTUD5) as a GPX4-binding protein that confers ferroptosis resistance by stabilizing GPX4 [OTUD5 inhibits Ferroptosis; validated; PMID 38110369] DUBA inhibits ferroptosis and enhances stemness [OTUD5 promotes SLC7A11, SLC7A11 promotes c-Myc, c-Myc inhibits Ferroptosis; validated; PMID 37537342] Deubiquitinase OTUD5 as a Novel Protector against 4-HNE-Triggered Ferroptosis in Myocardial Ischemia/Reperfusion Injury [OTUD5 promotes GPX4, GPX4 inhibits Ferroptosis; validated; PMID 37552043]
NODAL: Herein, Nodal served as an antioxidant by protecting cancer cells from ferroptosis and lipid peroxidation damage [NODAL promotes (Smad2/3), (Smad2/3) promotes SCD1, SCD1 inhibits Ferroptosis; validated; PMID 37002201]
SNAP25: Snap25 attenuates neuronal injury via reducing ferroptosis in acute ischemic stroke [SNAP25 inhibits Ferroptosis; validated; PMID 37393984]
FOXQ1: FOXQ1 inhibits breast cancer ferroptosis and progression via the circ_0000643/miR-153/SLC7A11 axis [FOXQ1 promotes circ_0000643, circ_0000643 inhibits miR-153, miR-153 inhibits SLC7A11, SLC7A11 inhibits Ferroptosis; validated; PMID 37591453]
MRTFA: MKL-1 suppresses ferroptosis by activating system Xc- and increasing glutathione synthesis [MRTFA promotes (system Xc-), (system Xc-) inhibits Ferroptosis; validated; PMID 37781038]
TERF2: Inhibition of TRF2 Leads to Ferroptosis, Autophagic Death, and Apoptosis by Causing Telomere Dysfunction [TERF2 promotes  SLC7A11, SLC7A11 promotes GPX4, GPX4 inhibits Ferroptosis; validated; PMID 37113742]
RSL1D1: Knockdown of RSL1D1 accelerates ferroptosis by regulating intracellular ferrous iron accumulation [RSL1D1 promotes FTH1, FTH1 inhibits Ferroptosis; validated; PMID 36913375]
BACH1: BACH1 inhibited TBHP-induced oxidative stress and oxidative stress-induced ferroptosis in NPCs [BACH1 inhibits HMOX1, HMOX1 inhibits GPX4, GPX4 inhibits Ferroptosis; validated; PMID 36813742]
